Organism: Caenorhabditis elegans
Source: WormBase phenotype annotations
Further genes annotated only to more specific terms: 2778

Genes whose perturbation gives this phenotype (244):
- acs-4: (allele) WBPaper00065351; (RNAi) WBPaper00041065
- act-1 (Actin-1): (RNAi) WBPaper00040280
- act-2: (RNAi) WBPaper00040280
- act-3 (Actin-3): (RNAi) WBPaper00040280
- aps-2: (allele) WBPaper00032011
- arcp-1: (RNAi) WBPaper00041065
- arf-6: (RNAi) WBPaper00041065
- atfs-1: (allele) WBPaper00042171
- atg-10: (RNAi) WBPaper00041372
- atg-13: (RNAi) WBPaper00041372
- atg-16.1: (RNAi) WBPaper00041372
- atg-16.2: (RNAi) WBPaper00041372
- atg-18: (RNAi) WBPaper00041372
- atg-2: (RNAi) WBPaper00041372
- atg-3: (RNAi) WBPaper00041372
- atg-4.1: (RNAi) WBPaper00041372
- atg-7: (RNAi) WBPaper00041372
- atg-9: (RNAi) WBPaper00041372
- bec-1: (RNAi) WBPaper00041372
- bed-2: (RNAi) WBPaper00041065
- bris-1: (RNAi) WBPaper00053879
- C03D6.1: (RNAi) WBPaper00041065
- C29F9.2: (RNAi) WBPaper00041065
- C47E12.2: (RNAi) WBPaper00041065
- C55A6.6: (RNAi) WBPaper00041065
- cap-2: (RNAi) WBPaper00041065
- cav-1: (allele) WBPaper00030844
- ceh-89: (RNAi) WBPaper00041065
- chs-2: (RNAi) WBPaper00025039
- cku-80: (RNAi) WBPaper00026682
- cpar-1: (RNAi) WBPaper00041065
- cpl-1: (RNAi) WBPaper00041065
- crn-2: (RNAi) WBPaper00041065
- crt-1: (RNAi) WBPaper00041065
- cyp-25A1: (RNAi) WBPaper00041065
- cyp-25A3 (Cytochrome P450): (RNAi) WBPaper00041065
- D1044.1: (RNAi) WBPaper00041065
- D1054.10: (RNAi) WBPaper00041065
- dbd-1: (RNAi) WBPaper00041065
- disl-2: (RNAi) WBPaper00041065
- dop-2: (RNAi) WBPaper00041065
- dre-1: (RNAi) WBPaper00040280
- drp-1: (allele) WB:WBVar00250125
- dve-1: (RNAi) WBPaper00041065
- eef-2: (RNAi) WBPaper00031700
- eftu-2: (RNAi) WBPaper00031700
- eif-1.A: (RNAi) WBPaper00041065
- eif-2alpha: (RNAi) WBPaper00031700
- eif-2Balpha: (RNAi) WBPaper00041065
- eif-2beta: (RNAi) WBPaper00031700
- eif-2gamma: (RNAi) WBPaper00041065
- elo-2: (RNAi) WBPaper00005728
- elo-3: (RNAi) WBPaper00041065
- elo-5 (Long chain fatty acid elongase 5): (RNAi) WBPaper00005728; (RNAi) WBPaper00024532
- enpp-1: (RNAi) WBPaper00041065
- epg-2: (RNAi) WBPaper00041372
- epg-3: (RNAi) WBPaper00041372
- epg-4: (RNAi) WBPaper00041372
- epg-5: (RNAi) WBPaper00041372
- epg-6: (RNAi) WBPaper00041372
- epg-7: (RNAi) WBPaper00041372
- epg-8: (RNAi) WBPaper00041372
- ercc-1: (allele) WBPaper00044163
- exc-6: (RNAi) WBPaper00041065
- exos-3: (RNAi) WBPaper00041065
- F10C1.8: (RNAi) WBPaper00024590
- F11C3.1: (RNAi) WBPaper00041065
- F11G11.4: (RNAi) WBPaper00041065
- F13B12.3: (RNAi) WBPaper00041065
- F21G4.5: (RNAi) WBPaper00041065
- F29B9.7: (RNAi) WBPaper00041065
- F53E2.2: (RNAi) WBPaper00031700; (RNAi) WBPaper00046120
- F53F4.25: (RNAi) WBPaper00041065
- F54C9.12: (RNAi) WBPaper00006466
- F59F5.7: (RNAi) WBPaper00041065
- fzy-1: (RNAi) WBPaper00041065
- gld-2: (RNAi) WBPaper00040280
- gldi-11: (RNAi) WBPaper00041065
- gldi-5: (RNAi) WBPaper00041065
- gmeb-3: (RNAi) WBPaper00041065
- gon-14: (RNAi) WBPaper00024213
- gtf-2E1: (RNAi) WBPaper00041065
- gut-2: (allele) WB:WBVar01473742; (RNAi) WBPaper00032287
- H04M03.3 (DeHydrogenases, Short chain): (RNAi) WBPaper00041065
- H06I04.3: (RNAi) WBPaper00041065
- his-3: (RNAi) WBPaper00041065
- his-31: (RNAi) WBPaper00041065
- his-46: (RNAi) WBPaper00041065
- his-48: (RNAi) WBPaper00041065
- his-56: (RNAi) WBPaper00041065
- his-58: (RNAi) WBPaper00041065
- his-60: (RNAi) WBPaper00041065
- his-64: (RNAi) WBPaper00041065
- his-66: (RNAi) WBPaper00041065
- his-7: (RNAi) WBPaper00041065
- hmg-1.2: (RNAi) WBPaper00041065
- hpo-8: (allele) WBPaper00065351
- hrpa-1: (RNAi) WBPaper00032287
- hsp-4: (RNAi) WBPaper00041065
- hzl-1: (RNAi) WBPaper00041065
- icd-2: (RNAi) WBPaper00041065
- ifa-1: (RNAi) WBPaper00024590
- ifb-1: (RNAi) WBPaper00006428
- ifb-2: (RNAi) WBPaper00024590
- ifd-1: (RNAi) WBPaper00024590
- ifd-2: (RNAi) WBPaper00024590
- iff-2: (RNAi) WBPaper00006466
- ifg-1: (RNAi) WBPaper00031700
- ifp-1 (Intermediate filament protein ifp-1): (RNAi) WBPaper00024590
- iglr-2: (RNAi) WBPaper00049467
- immt-1: (allele) WB:WBVar00250697
- immt-2: (allele) WB:WBVar00251261
- ire-1: (RNAi) WBPaper00041065
- itr-1 (Inositol 1,4,5-trisphosphate receptor itr-1): (allele) WB:WBVar00249924
- ivd-1: (RNAi) WBPaper00041065
- K04G7.1: (RNAi) WBPaper00041065
- K07F5.14 (NUC153 domain-containing protein): (RNAi) WBPaper00041065
- klp-16: (RNAi) WBPaper00041065
- let-363: (RNAi) WBPaper00024423
- lgc-54: (allele) WBPaper00065351
- lgg-1: (RNAi) WBPaper00041372
- lgg-2: (RNAi) WBPaper00041372
- lgg-3: (RNAi) WBPaper00041372
- lrp-1: (RNAi) WBPaper00024460
- lrr-1: (RNAi) WBPaper00041065
- mag-1: (RNAi) WBPaper00032287
- max-1: (RNAi) WBPaper00041065
- mboa-7: (allele) WBPaper00041372
- mcm-6 (DNA replication licensing factor mcm-6): (RNAi) WBPaper00041065
- mdt-4: (RNAi) WBPaper00041065
- mei-1: (RNAi) WBPaper00041065
- mog-4: (RNAi) WBPaper00032287
- mrpl-24: (RNAi) WBPaper00041065
- mrpl-40: (RNAi) WBPaper00041065
- mrpl-55: (RNAi) WBPaper00041065
- mrps-18A: (RNAi) WBPaper00049467
- mrps-28: (RNAi) WBPaper00041065
- mrps-5: (RNAi) WBPaper00041065
- msp-10: (RNAi) WBPaper00041065
- msp-36: (RNAi) WBPaper00041065
- msp-56 (Major sperm protein 10/36/56/76): (RNAi) WBPaper00041065
- msp-76: (RNAi) WBPaper00041065
- msp-79: (RNAi) WBPaper00041065
- mtl-1: (RNAi) WBPaper00024351
- mtl-2: (RNAi) WBPaper00024351
- mtr-4: (RNAi) WBPaper00032287
- mua-6: (allele) WB:WBVar00241535
- nduf-9 (NADH dehydrogenase): (RNAi) WBPaper00041065
- nduv-2: (RNAi) WBPaper00041065
- nep-23: (RNAi) WBPaper00041065
- nfyc-1: (RNAi) WBPaper00041065
- nhr-182: (RNAi) WBPaper00041065
- nhr-49: (allele) WBPaper00064731
- nhx-2: (RNAi) WBPaper00041065
- nmt-1: (RNAi) WBPaper00045694
- nmtn-1: (RNAi) WBPaper00041065
- nuo-2: (RNAi) WBPaper00041065
- ogdh-1: (RNAi) WBPaper00041065
- pab-1: (RNAi) WBPaper00032287; (RNAi) WBPaper00041065
- pals-22: (RNAi) WBPaper00041065
- pan-1: (RNAi) WBPaper00041065
- par-1: (RNAi) WBPaper00041065
- pat-6: (RNAi) WBPaper00041065
- pdhb-1: (RNAi) WBPaper00041065
- perm-5: (RNAi) WBPaper00041065
- phb-2: (RNAi) WBPaper00041065
- prx-13 (Peroxisomal membrane protein PEX13): (RNAi) WBPaper00041065
- R05D3.8: (RNAi) WBPaper00041065
- rab-6.2: (allele) WBPaper00048950; (RNAi) WBPaper00048950
- rabr-2: (RNAi) WBPaper00041065
- rack-1: (RNAi) WBPaper00032287
- rad-54.B: (RNAi) WBPaper00041065
- rba-1: (RNAi) WBPaper00041065
- rbm-28: (RNAi) WBPaper00041065
- rbm-39: (RNAi) WBPaper00041372
- rbx-1 (RING-box protein 1): (RNAi) WBPaper00041065
- rdy-2: (RNAi) WBPaper00041065
- rpl-10a (Large ribosomal subunit protein uL1): (RNAi) WBPaper00041065
- rpl-30: (RNAi) WBPaper00041065
- rpoa-49: (RNAi) WBPaper00041065
- rrp-1: (RNAi) WBPaper00041065
- rsl-24D1: (RNAi) WBPaper00041065
- rtfo-1: (RNAi) WBPaper00041065
- ruvb-1 (RuvB-like 1): (RNAi) WBPaper00032287; (RNAi) WBPaper00041065
- sacm-1L: (RNAi) WBPaper00053879
- sart-3: (RNAi) WBPaper00041065
- sbp-1: (allele) WBPaper00064731
- scl-13: (RNAi) WBPaper00041065
- sds-22: (RNAi) WBPaper00041065
- sfa-1: (RNAi) WBPaper00041065
- skpo-3: (RNAi) WBPaper00041065
- sluh-7: (RNAi) WBPaper00041065
- sma-5: (RNAi) WBPaper00025246
- smg-1: (allele) WBPaper00041065
- smg-4: (allele) WBPaper00041065
- smg-6 (PIN domain-containing protein;PINc domain-containing protein): (allele) WBPaper00041065
- smk-1: (RNAi) WBPaper00041065
- snrp-200: (RNAi) WBPaper00040280
- spt-16: (RNAi) WBPaper00041065
- sre-20: (RNAi) WBPaper00041065
- srpa-72: (RNAi) WBPaper00041065
- srw-137: (RNAi) WBPaper00041065
- srw-6: (RNAi) WBPaper00041065
- str-16: (RNAi) WBPaper00041065
- str-205: (RNAi) WBPaper00041065
- sur-6: (RNAi) WBPaper00041065
- swsn-1: (RNAi) WBPaper00040280
- T02D1.4: (RNAi) WBPaper00041065
- T04G9.4: (RNAi) WBPaper00041065
- T13F2.16: (allele) WBPaper00030844
- T16G1.9: (RNAi) WBPaper00041065
- T20D4.19: (RNAi) WBPaper00041065
- T22F7.3: (RNAi) WBPaper00041065
- tin-10: (RNAi) WBPaper00024877
- tin-9.1: (RNAi) WBPaper00024877
- tln-1: (RNAi) WBPaper00041065
- tomm-20: (RNAi) WBPaper00041065
- unc-105: (allele) WB:WBVar00089537
- unc-112: (RNAi) WBPaper00041065
- unc-51: (RNAi) WBPaper00041372
- utx-1: (RNAi) WBPaper00041065
- vab-10: (allele) WB:WBVar00143414
- vha-12: (RNAi) WBPaper00031898
- vha-15: (RNAi) WBPaper00031898
- vps-15: (RNAi) WBPaper00041372
- vps-34: (RNAi) WBPaper00041372
- vps-37: (RNAi) WBPaper00041065
- W02B3.3: (RNAi) WBPaper00041065
- warf-1: (RNAi) WBPaper00041065
- wdr-5.1: (allele) WBPaper00032309
- wwp-1: (RNAi) WBPaper00041065
- xpf-1: (allele) WBPaper00044163
- xpg-1: (allele) WBPaper00044163
- Y39A3A.2 (PAN-3 domain-containing protein): (RNAi) WBPaper00041065
- Y52B11A.3 (Cytochrome-b5 reductase;cytochrome-b5 reductase): (allele) WB:WBVar00252296
- Y54E10BR.2: (RNAi) WBPaper00041065
- Y65B4BL.1: (RNAi) WBPaper00041065
- Y71F9AL.12: (RNAi) WBPaper00041065
- Y72A10A.1: (RNAi) WBPaper00041065
- zhit-1: (RNAi) WBPaper00041065
- zipt-11: (RNAi) WBPaper00041065
- ZK418.5 (BOS complex subunit TMEM147): (RNAi) WBPaper00041065
- ZK546.18: (RNAi) WBPaper00041065
- ZK546.19: (RNAi) WBPaper00041065

Phenotype: growth variant
Variations in the processes that regulate the change (increase) in size or mass of an integrated living unit (a cell, tissue, organ or organism) compared to control animals.
Identifier: WBPhenotype:0000030
Parent terms: is a organism homeostasis metabolism variant
Child terms with annotated genes: sick (710); growth rate variant (1947); developmental growth variant (1908); cell growth variant (2)
